Organism: Homo sapiens
Source: Harmonizome dataset Tabula Sapiens Gene-Cell Associations
Set type: cell type
Association: gene-cell type associations by differential expression of gene across cell types
Measurement: gene expression by RNA-seq

Genes (100):
- MMP8 (matrix metallopeptidase 8)
- RETN (resistin)
- PADI4 (peptidyl arginine deiminase 4)
- PGLYRP1 (peptidoglycan recognition protein 1)
- MMP9 (matrix metallopeptidase 9)
- MS4A3 (membrane spanning 4-domains A3)
- CEACAM8 (CEA cell adhesion molecule 8)
- DEFA4 (defensin alpha 4)
- CEBPE (CCAAT enhancer binding protein epsilon)
- RNASE3 (ribonuclease A family member 3)
- AZU1 (azurocidin 1)
- RGL4 (ral guanine nucleotide dissociation stimulator like 4)
- BPI (bactericidal permeability increasing protein)
- ADGRG3 (adhesion G protein-coupled receptor G3)
- NTNG2 (netrin G2)
- SERPINB10 (serpin family B member 10)
- PRTN3 (proteinase 3)
- MPO (myeloperoxidase)
- S100A12 (S100 calcium binding protein A12)
- ELANE (elastase, neutrophil expressed)
- VSTM1 (V-set and transmembrane domain containing 1)
- ABCA13 (ATP binding cassette subfamily A member 13)
- GCA (grancalcin)
- CYP4F3 (cytochrome P450 family 4 subfamily F member 3)
- OR6N1 (olfactory receptor family 6 subfamily N member 1)
- IL1R2 (interleukin 1 receptor type 2)
- ATP8B4 (ATPase phospholipid transporting 8B4 (putative))
- CD177 (CD177 molecule)
- VNN1 (vanin 1)
- S100A8 (S100 calcium binding protein A8)
- CDA (cytidine deaminase)
- OLFM4 (olfactomedin 4)
- MNDA (myeloid cell nuclear differentiation antigen)
- LTF (lactotransferrin)
- PRAM1 (PML-RARA regulated adaptor molecule 1)
- CHIT1 (chitinase 1)
- MGAM (maltase-glucoamylase)
- S100A9 (S100 calcium binding protein A9)
- GPR84 (G protein-coupled receptor 84)
- MCEMP1 (mast cell expressed membrane protein 1)
- PYGL (glycogen phosphorylase L)
- FAR2 (fatty acyl-CoA reductase 2)
- RAB44 (RAB44, member RAS oncogene family)
- NEIL3 (nei like DNA glycosylase 3)
- IRAK3 (interleukin 1 receptor associated kinase 3)
- RAB27A (RAB27A, member RAS oncogene family)
- CEACAM21 (CEA cell adhesion molecule 21)
- CEACAM1 (CEA cell adhesion molecule 1)
- ALOX5AP (arachidonate 5-lipoxygenase activating protein)
- AGTPBP1 (ATP/GTP binding carboxypeptidase 1)
- MSRB1 (methionine sulfoxide reductase B1)
- TSPAN2 (tetraspanin 2)
- TMEM170B (transmembrane protein 170B)
- GPR141 (G protein-coupled receptor 141)
- CSGALNACT2 (chondroitin sulfate N-acetylgalactosaminyltransferase 2)
- S100P (S100 calcium binding protein P)
- PAG1 (phosphoprotein membrane anchor with glycosphingolipid microdomains 1)
- LIN7A (lin-7 cell polarity scaffold A)
- CCDC125 (coiled-coil domain containing 125)
- SIRPB1 (signal regulatory protein beta 1)
- PFKFB2 (6-phosphofructo-2-kinase/fructose-2,6-biphosphatase 2)
- PLBD1 (phospholipase B domain containing 1)
- FGR (FGR proto-oncogene, Src family tyrosine kinase)
- TTN (titin)
- PRPS2 (phosphoribosyl pyrophosphate synthetase 2)
- KIF11 (kinesin family member 11)
- CLEC4D (C-type lectin domain family 4 member D)
- ENO3 (enolase 3)
- LYZ (lysozyme)
- KIF14 (kinesin family member 14)
- MEGF9 (multiple EGF like domains 9)
- IL17RA (interleukin 17 receptor A)
- TPM1 (tropomyosin 1)
- NLRP12 (NLR family pyrin domain containing 12)
- ITGAM (integrin subunit alpha M)
- CLEC12A (C-type lectin domain family 12 member A)
- FCN1 (ficolin 1)
- NREP (neuronal regeneration related protein)
- MROH6 (maestro heat like repeat family member 6)
- CLTCL1 (clathrin heavy chain like 1)
- EMB (embigin)
- TMEM38A (transmembrane protein 38A)
- HBA2 (hemoglobin subunit alpha 2)
- HBA1 (hemoglobin subunit alpha 1)
- SLCO4C1 (solute carrier organic anion transporter family member 4C1)
- MYO1F (myosin IF)
- NCF2 (neutrophil cytosolic factor 2)
- KHK (ketohexokinase)
- CYBB (cytochrome b-245 beta chain)
- GYG1 (glycogenin 1)
- HMGB2 (high mobility group box 2)
- BST1 (bone marrow stromal cell antigen 1)
- SLC8A1 (solute carrier family 8 member A1)
- CSTB (cystatin B)
- FBN2 (fibrillin 2)
- UHRF1 (ubiquitin like with PHD and ring finger domains 1)
- LRRK2 (leucine rich repeat kinase 2)
- RAB11FIP3 (RAB11 family interacting protein 3)
- LPCAT1 (lysophosphatidylcholine acyltransferase 1)
- GHRL (ghrelin and obestatin prepropeptide)

Set: Spleen-intermediate monocyte
intermediate monocyte from spleen associated with CL_0002393 (Tabula Sapiens)
